# EGFR (epidermal growth factor receptor)

Organism: Homo sapiens
Source: KEA3, GTEx.coexp library
Content: genes co-expressed with the kinase across GTEx samples

Co-expressed genes (300):
AADACL2, ABCA12, ACAD9, ACER1, ACVR1B, ACVR2A, ADAM15, ADGRF2P, ADGRF4, AHNAK2, AJUBA, ALDH3B2, ALOX12B, ALOXE3, AMMECR1, ANKRD35, APCDD1, APLF, ARHGEF19, ARHGEF35, ARHGEF5, ASPRV1, ATP6V1C2, ATP7A, ATXN3,
AVPI1, BARD1, BICD2, BLMH, BNIPL, BPIFC, BTF3, C3orf52, C6orf15, CALML5, CAMSAP3, CAPNS2, CARD14, CARD18, CASP14, CASZ1, CCL27, CD1A, CD207, CD44, CDHR1, CDSN, CENPP, CERS3, CLDN1,
CLEC2A, CNOT12, COL17A1, COL7A1, CPA4, CSNK1A1, CTNNBIP1, CTTNBP2NL, CWH43, CYP27C1, CYP4F22, DAAM1, DAPL1, DCT, DEGS1, DEGS2, DENND4C, DLX3, DLX5, DMKN, DNMBP, DSC1, DSC3, DSG1, DSP,
EDDM13, EEF2K, EFNA3, EFNA4, ELOVL4, EPHB3, EPHX3, ESRP1, ETV3, EVPL, EXPH5, FBXO28, FLG, FLG2, FOXN1, FZD6, GAL3ST4, GAN, GATA3, GJB3, GJB4, GJB5, GLI3, GLTP, GNG12,
GPNMB, GPR87, GRHL1, GRHL2, GSDMA, HELT, HNRNPA1P33, HOPX, HOXC13-AS, HR, HS3ST6, IDE, IFFO2, IGFL2, IGFL3, IL17RE, IL18, IL20RA, IL20RB, IL36B, IL36R, IL36RN, IL37, IL38, IPPK,
IRF6, IRX2, IRX3, IRX4, IRX5, JUP, KCNK7, KDSR, KLC3, KLF3, KLF4, KLF5, KLF8, KLK11, KLK5, KLK7, KLRF2, KPLCE, KPRP, KRT1, KRT10, KRT14, KRT23, KRT77, KRT80,
KRTDAP, LAD1, LAMA3, LAMB4, LCE1A, LCE1B, LCE1C, LCE2B, LCE5A, LGALS7, LGALSL, LINC00640, LINC01805, LINC02247, LIPK, LIPM, LMNA, LONRF1, LORICRIN, LPIN3, LRIG3, LRP4-AS1, LRRC1, LRRC8E, LTB4R2,
LY6G6C, LYPD3, LYPD5, LYPD6B, MAP3K6, MED13L, MIDEAS, MLANA, MLIP-IT1, MYCL, MYOF, NECTIN4, NIPAL1, NIPAL4, NKPD1, NLRP10, NOTCH2, NR1D1, OR2A7, OR5P2, OVCH2, PARD3, PARD6G, PERP, PGLYRP3,
PGLYRP4, PGRMC2, PKP1, PKP3, PLA2G2F, PLA2G4E, PLA2G4E-AS1, PLA2G4F, PLEKHN1, PNLIPRP3, POF1B, POU2F3, POU3F1, PPP1R13L, PSAPL1, PTPN13, PTPN14, PTPRF, RAB14, RAB38, RALBP1, RAPGEFL1, RARG, RDH12, RDH13,
REEP4, RNF227, RNF39, RNH1, RORA, RPLP1, SACK1B, SACK1C, SACK1F, SACK1G, SBSN, SDC1, SDR16C5, SDR42E1, SDR9C7, SERPINA12, SERPINB12, SERPINB5, SERPINB7, SERPINB8, SGPL1, SH3GL1, SIK1, SLC10A6, SLC12A9-AS1,
SLC25A43, SLC35F2, SLC38A2, SLC39A2, SMAD5, SMAD5-AS1, SMARCD2, SNX21, SP6, SPPL3, SPTLC3, SPTSSB, STARD5, STK24, SYT8, TANC1, TENT5B, TET3, TFAP2A, TFAP2C, TGM5, THEM5, TINCR, TLCD3A, TMEM254,
TMEM43, TMEM45A, TMEM86A, TMPRSS13, TMTC3, TNFRSF19, TNS4, TP63, TRAF3IP2, TRIM29, TRIM35, TRPM1, TUFT1, TYR, UNC93A, VANGL2, VAV3, VPS13D, VPS36, WFDC5, WNT16, WNT3, XG, XKRX, ZNF750
